Organism: Homo sapiens
Source: Harmonizome dataset DepMap CRISPR Gene Dependency
Set type: cell line
Association: gene-cell line associations by sensitivity of cell line to gene knockdown
Measurement: relative cell proliferation

Genes (667):
CLCN3, R3HCC1, SPPL2A, SERPINA5, POU2F2, XPC, TCTA, CTSS, NLRP1, GUCA1B, GPATCH11, AVPR2, WFDC6, ACTL7B, TGFBR3L, MYBL1, ISM1, APBA3, TEX264, FNIP1, ELFN2, NKX3-2, CYB561A3, PSPN, OR5K4,
TNRC6A, PRAP1, ISM2, DENND1A, CCDC92, TMEM74B, GAPVD1, PCDHGC4, COMMD1, DNAH6, POPDC1, TTC29, C2CD4B, PRAM1, LRRC14, TMCC2, TGFB1I1, TACC1, VAV1, TPSD1, SLC38A1, CNTNAP4, STK24, SLC16A11, FBXL20,
CCDC181, MAP3K10, HPS4, ADH6, SECISBP2, FOXO1, FLAD1, RAET1E, IKBKB, ACOD1, GPATCH2L, BCL6, MEF2B, JMY, FAM186B, RTN4R, BCL11A, DIXDC1, KIFAP3, PTGDR2, TGIF2, FAM120AOS, PLEKHO1, CILP2, POU4F1,
DNPEP, SRPX, PAX5, DNAJB1, TOMM34, CHM, PAFAH1B2, THTPA, GNE, CD69, TOX, CAPN12, WDR81, FAHD2B, TUSC1, SLC15A3, JADE2, POU2AF1, TTC21B, ZNF655, MTUS2, OR10G3, LGSN, FBXO48, PCLAF,
KRTAP5-10, SPINK2, MKRN3, EBF1, TOMM5, HDC, ALDH18A1, DENND4A, ERP29, OR5A2, FAM151B, PRR14, RIT2, CHCHD6, RAB3GAP1, UCMA, INPP5J, OR5AN1, CEP57, LRG1, TGDS, ACSL1, MTUS1, SIDT2, LCE3C,
GPR137C, HILPDA, PEDS1, SH3GL1, CD300C, ALDH16A1, PAPLN, ZBED3, ZNF180, LELP1, SYNGR2, KHDC4, CD53, GCLC, NCKAP1L, OR8D1, LY86, DMBX1, SMIM8, TSNAXIP1, RUNX3, SYT7, SCT, ITGAX, COMMD5,
ALAS1, SLC35A2, AMBP, KRTAP26-1, DERL1, CTAGE1, TMTC2, GADD45A, TRIM3, IKBKG, OR10G7, GLYAT, CHUK, FOXL1, FAM162B, ZG16B, TPK1, PTPDC1, GLS, ADAT1, TEP1, CAPN3, SERPINA12, PRKX, SLC25A35,
BCHE, SKIC3, GCLM, CTXN1, LHX5, EHBP1L1, MSX1, SFI1, VAMP2, AKAP9, GAN, ST6GALNAC4, MARCHF4, ARHGAP26, OR2AG2, MEX3A, FICD, KRT32, OR11L1, PVALB, CYP4A11, DENND11, EPHB4, SLC25A11, BLOC1S3,
SGSM2, PHGR1, NHLH1, RBL1, TAS1R1, OR2Z1, NPAS2, CHRNA4, KRT73, SLC48A1, C1QTNF6, CCAR2, CISD3, CD72, ARTN, OR11H6, PRRG2, PDGFB, CLXN, CABP4, PRKCSH, PLA1A, RAB18, VPS33B, BTBD6,
TMEM131L, ZNF345, CAMSAP3, SYNGR1, FOXB2, UBL4A, FKTN, SRM, MYCBPAP, ZNF16, LGALSL, FEZ1, C10orf120, GALNT8, ZNF517, ZBTB4, TM6SF2, HTRA4, SLC46A2, SOX15, ARFGAP2, FAM43B, CD79A, DCUN1D5, MRPL30,
MSGN1, TMEM52B, ACSM2B, PAAF1, PRR18, PENK, RBM15B, SHISA5, EFCAB9, SH2D3A, SLC16A14, TRERF1, PDCD4, BOLA1, CTBP1, CDKN2AIP, BRWD1, C1orf53, PIP, PNPLA8, SEC14L5, NUTM2F, FDFT1, GIGYF2, KRTAP9-8,
SKIC2, SERF2, KRT38, SHANK1, FTL, EGLN2, OR4E2, ESM1, ADAMTS9, MYOCD, EZH2, SDS, CCDC32, ZNF7, RAVER1, SGTA, SLC16A1, NPC1L1, HMGCLL1, ENTPD1, CHPT1, ANKH, VIPAS39, BAG4, SPSB2,
ASPH, ZFR2, TTC7A, LRIG1, SPMIP5, C1GALT1, CMTM2, ATXN2L, ATG12, SLTM, MMACHC, IRF8, PLA2G6, C14orf119, ERMAP, BCOR, RBM18, RING1, CD19, DZIP1, NRXN3, CHST12, CDV3, CHST11, TRA2A,
PLEKHN1, PCDH10, FBXO17, VXN, SLC13A1, CSRNP3, GRIK2, DMXL1, RAB5IF, ACSL4, MBNL1, PKD2L1, CWF19L1, ZFP1, ZNF697, TMC1, KLF17, NUP210L, WASHC4, MAP7D2, OR5AP2, FNIP2, SNCB, SLC7A11, SUN3,
TMEM150A, CNNM4, MFSD2A, OR1N1, NR1I2, SLFN14, SPCS1, CEACAM3, USP17L10, FUT7, MSANTD3, HRG, ZNF479, CNR1, RNF112, MLPH, MS4A10, EMSY, REG4, PYY, EID2, REL, TMEM87B, SPNS3, DEAF1,
JTB, SOST, TAF11, ZNF30, ITPK1, ATP10B, LYRM2, ZNF619, CFDP1, PPP1R21, STEEP1, PRG3, PRUNE1, DEFB114, CYP11A1, C6, CDHR4, LIMK2, SLC20A1, PIN4, TRIM49D1, MPLKIP, TRIM60, ATP2B1, DCLRE1A,
HOXD9, BMP6, KCNK15, MSS51, LAMTOR1, TMEM92, INO80E, OR4C11, PCDHB2, KRTAP19-5, PIGG, GALP, SPRN, OR2A5, LEO1, FBXO24, TSPAN15, LRFN3, MBD2, VWA2, GABRG2, TRIM44, AUH, CACNA1G, TACR3,
MED13, CD276, PCDHA10, DIP2B, CCND3, EIF4EBP2, DAPK3, SERINC4, PEAK1, GABPB2, MRPL11, IRAK4, ZNF296, AGPAT2, MGA, PAXIP1, STK11, AK2, GABRA5, SPATA46, SLX4, XAGE2, ASXL3, CLDN16, AIMP1,
PCDH17, KCNK13, FLNC, TMEM229A, GJD3, MED23, TOMM70, IL24, TRIM35, KRTAP4-6, TMBIM6, CCDC9B, WDR59, C11orf16, ART1, CSPG4, SMIM29, CCDC80, GRAMD2A, MGAT1, GPR152, DDC, BRD9, YJEFN3, MANF,
UROS, ELMO3, SLC2A12, LRRC58, DPYSL4, NEUROD6, ZNF526, CEND1, IKZF1, FBXL8, GULP1, STARD13, MATR3, ATP1B3, PPCS, NEFM, USP26, ZNF675, FCN1, NMNAT3, PILRA, CLEC1A, SOWAHA, CPOX, ORC2,
DVL1, CHIA, COL6A3, DHX35, OS9, SMARCD1, CLCA4, CCNB1IP1, DENND6A, NACC1, SLC22A6, KRTAP12-4, HS6ST2, BORCS6, ZNF213, LOC391003, MED15, DNAI2, SLC44A5, SLC25A36, SULT1C3, UGP2, NMNAT1, CCNC, MRPS15,
ZYX, ANO8, BLTP1, OR8H2, KCNU1, WAPL, WDR27, KAT7, TNNC1, IL1B, DNAJC22, NHLH2, CSF2, FLCN, RAB35, GATAD1, CEP350, HHIP, TBX21, SLC30A7, ADAM15, BLOC1S6, TMPRSS6, ZCCHC2, NAXE,
KLHDC4, CDK2AP2, ZBTB26, CNFN, COMMD10, VWA3B, PRCC, PPP1R16A, TMX3, CD2BP2, TYSND1, TTC14, MMP28, KCNK7, KCTD14, SLC22A16, SLC17A3, ASPRV1, VPS53, MRPL51, KIAA1586, SDSL, SFMBT2, ZNHIT1, ATP6V1G3,
HSD3B7, TRIP6, RHOH, CLDN8, PLEKHS1, YLPM1, POLR3G, TPM2, CEP152, TRIM6, CBFB, TIFAB, DOCK4, ALG5, SSX2IP, CLRN1, ZNF569, RABL2A, PTPN5, SNRPA, AKT1, PLEKHD1, LGALS2, ABHD15, ZFP69,
PRSS3, CLVS1, VAMP5, SGSM3, NRG1, C12orf71, LIN54, ST6GALNAC5, RASGRP3, RELB, ZNF91, TRIM46, HLA-E, PPIB, TAF5L, C2CD4A, PANX3, PHLPP2, HEMK2, CYB5B, CITED4, ATXN2, SPATS2, ZXDA, RABAC1,
MOAP1, TNFRSF13C, PGLYRP1, ASB14, DOT1L, CCDC93, DERL2, CNRIP1, MAP3K11, CEPT1, EFNB1, FOXN1, RAP1A, ITM2A, HKDC1, BSG, AXDND1, NUDT2, NKX2-5, SERTAD2, ZNF726, PTPRN, CMTR2, VPS39, CDIN1,
SELENOT, MIOS, LMAN1L, GPR87, PRLHR, HHEX, RAB3GAP2, PALM3, SELENOP, OR9K2, PTPRF, ZIK1, AP1G2, PALB2, OR5AS1, PPIH, CAPZA1

Set: RAJI
Link: https://depmap.org/portal/cell_line/ACH-000654
